Organism: Homo sapiens
Source: Enrichr library Rummagene signatures
Set type: gene sets mined from supplementary tables of open-access papers
Resource: https://rummagene.com/

Labelled up (87):
AADAC, ACTA2, ADGRL2, AKT3, AMOT, ANKRD1, ANXA1, ASH1L, BCL2L15, BSPRY, BTLA, CALML4, CASP8, CCDC122, CCL20, CHIC1, COL4A5, CREM, CRLF2, CSN3, CUBN, CYSLTR1, DAB2, DAGLB, DYNLT3,
EPS15, F5, FAT1, FGFBP1, FHIT, FHL1, FLRT3, GHR, GPX8, GRIP1, IGFBP3, IL33, KLB, LPP, LY96, MACC1, MAL2, MFAP3L, MORC4, MOSMO, NETO2, NFU1, NOSTRIN, NRG1, PATJ,
PLA2G4A, PLAC1, PLCH1, POF1B, POGK, PPBP, PROM1, RASSF8, RASSF9, RBM46, RETREG1, RGS20, SALL2, SBSN, SLC23A1, SOAT1, SQSTM1, ST7, STAT5B, SYT16, TC2N, TCEAL7, TDRD7, TEAD1, TFEC,
TGM2, TMCC3, TMSB15A, TSPAN6, TSPAN7, TTC39A, TUFT1, TUSC1, TXNDC11, VNN1, ZCCHC13, ZFAND4

Gene set: PMC4737245-STEM-32-2605-s005.xls-Sheet1-Up In Tet1KD Not Bound By Tet1
Study: PMC4737245
